# FES (FES proto-oncogene, tyrosine kinase)

Organism: Homo sapiens
Source: PTMsigDB
Category: kinase substrate sites from in vitro kinase-to-phosphosite screens

Substrates and sites (118):
- ACO2 (aconitase 2): Y42; Y45
- ACP1 (acid phosphatase 1): Y132; Y143
- ACTN1 (actinin alpha 1): Y511; Y4; Y12
- ACTR3 (actin related protein 3): Y16
- ADSS2 (adenylosuccinate synthase 2): Y239
- AMPD2 (adenosine monophosphate deaminase 2): Y116
- ANKHD1 (ankyrin repeat and KH domain containing 1): Y1269
- ANP32A (acidic nuclear phosphoprotein 32 family member A): Y148
- ARHGAP12 (Rho GTPase activating protein 12): Y63
- ARHGEF2 (Rho/Rac guanine nucleotide exchange factor 2): Y406
- ATG3 (autophagy related 3): Y18
- ATIC (5-aminoimidazole-4-carboxamide ribonucleotide formyltransferase/IMP cyclohydrolase): Y289; Y292; Y207
- ATP1A1 (ATPase Na+/K+ transporting subunit alpha 1): Y684
- ATP2B1 (ATPase plasma membrane Ca2+ transporting 1): Y1093
- ATP5F1B (ATP synthase F1 subunit beta): Y418
- BROX (BRO1 domain and CAAX motif containing): Y20
- CALU (calumenin): Y275
- CAP1 (cyclase associated actin cytoskeleton regulatory protein 1): Y43
- CCT4 (chaperonin containing TCP1 subunit 4): Y449
- CDC123 (cell division cycle 123): Y301
- CDK6 (cyclin dependent kinase 6): Y24
- CNOT1 (CCR4-NOT transcription complex subunit 1): Y1535; Y1543
- CNOT9 (CCR4-NOT transcription complex subunit 9): Y23
- COPA (coat protein complex I subunit alpha): Y249; Y579
- COPB2 (coat protein complex I subunit beta 2): Y765
- CORO1C (coronin 1C): Y301
- CSTF1 (cleavage stimulation factor subunit 1): Y67
- CTNND1 (catenin delta 1): Y257; Y865
- CTTN (cortactin): Y289
- DBN1 (drebrin 1): Y163
- DHX9 (DExH-box helicase 9): Y9
- DIAPH1 (diaphanous related formin 1): Y365
- DLG1 (discs large MAGUK scaffold protein 1): Y709
- DPF2 (double PHD fingers 2): Y172
- DPH6 (diphthamine biosynthesis 6): Y97
- DSTN (destrin, actin depolymerizing factor): Y82; Y85
- DYNLL1 (dynein light chain LC8-type 1): Y65
- EEF1AKMT4 (EEF1A lysine methyltransferase 4): Y39
- EIF2S1 (eukaryotic translation initiation factor 2 subunit alpha): Y150
- EIF3A (eukaryotic translation initiation factor 3 subunit A): Y32
- EIF3L (eukaryotic translation initiation factor 3 subunit L): Y36
- EIF4A3 (eukaryotic translation initiation factor 4A3): Y155
- EIF5A (eukaryotic translation initiation factor 5A): Y69
- FES (FES proto-oncogene, tyrosine kinase): Y713
- FKBP4 (FKBP prolyl isomerase 4): Y220
- FLNA (filamin A): Y1519; Y1604; Y1308
- FLNB (filamin B): Y2322; Y146; Y150
- G6PD (glucose-6-phosphate dehydrogenase): Y112
- GSTP1 (glutathione S-transferase pi 1): Y64
- H2BC21 (H2B clustered histone 21): Y38
- HNRNPA3 (heterogeneous nuclear ribonucleoprotein A3): Y338
- HNRNPH1 (heterogeneous nuclear ribonucleoprotein H1): Y276
- HNRNPL (heterogeneous nuclear ribonucleoprotein L): Y92
- HNRNPU (heterogeneous nuclear ribonucleoprotein U): Y506
- HNRNPUL1 (heterogeneous nuclear ribonucleoprotein U like 1): Y68
- HSP90AB1 (heat shock protein 90 alpha family class B member 1): Y484
- HTATSF1 (HIV-1 Tat specific factor 1): Y650
- INPPL1 (inositol polyphosphate phosphatase like 1): Y190
- LDHB (lactate dehydrogenase B): Y240
- LMNA (lamin A/C): Y211
- LRBA (LPS responsive beige-like anchor protein): Y1110
- MATR3 (matrin 3): Y250
- MCM5 (minichromosome maintenance complex component 5): Y248; Y11
- MDH2 (malate dehydrogenase 2): Y56
- MOB1B (MOB kinase activator 1B): Y26
- MSH2 (mutS homolog 2): Y172
- MYO1E (myosin IE): Y7; Y9
- NAF1 (nuclear assembly factor 1 ribonucleoprotein): Y285
- NAMPT (nicotinamide phosphoribosyltransferase): Y284
- NELFE (negative elongation factor complex member E): Y367
- NMT1 (N-myristoyltransferase 1): Y37
- NUCLEOLIN (nucleolin multifunctional protein): Y462
- O15320-8: Y439; Y326
- P0DMV8-2: Y556
- P0DN76: Y4
- PAPSS2 (3'-phosphoadenosine 5'-phosphosulfate synthase 2): Y20
- PAWR (pro-apoptotic WT1 regulator): Y177
- PGAM1 (phosphoglycerate mutase 1): Y92
- PGRMC1 (progesterone receptor membrane component 1): Y180
- PGRMC2 (progesterone receptor membrane component 2): Y210
- PKM (pyruvate kinase M1/2): Y390
- POLR2B (RNA polymerase II subunit B): Y845
- PPP2R5D (protein phosphatase 2 regulatory subunit B'delta): Y548
- PPP5C (protein phosphatase 5 catalytic subunit): Y313
- PSMA2 (proteasome 20S subunit alpha 2): Y57
- PSMB5 (proteasome 20S subunit beta 5): Y117
- PSMC1 (proteasome 26S subunit, ATPase 1): Y439
- PSMD9 (proteasome 26S subunit, non-ATPase 9): Y41
- PXN (paxillin): Y88
- RAB1B (RAB1B, member RAS oncogene family): Y5
- RAD21 (RAD21 cohesin complex component): Y211
- RBCK1 (RANBP2-type and C3HC4-type zinc finger containing 1): Y220
- RBM17 (RNA binding motif protein 17): Y194
- RBM22 (RNA binding motif protein 22): Y67
- RIPK1 (receptor interacting serine/threonine kinase 1): Y341
- RNPS1 (RNA binding protein with serine rich domain 1): Y168
- RPL10 (ribosomal protein L10): Y57
- RPL30 (ribosomal protein L30): Y74
- RPSA (ribosomal protein SA): Y156
- RRM1 (ribonucleotide reductase catalytic subunit M1): Y232
- SCAMP3 (secretory carrier membrane protein 3): Y35; Y41
- SEC16A (SEC16 homolog A, endoplasmic reticulum export factor): Y1161
- SF3A3 (splicing factor 3a subunit 3): Y479
- SF3B2 (splicing factor 3b subunit 2): Y371
- SHMT2 (serine hydroxymethyltransferase 2): Y207
- SND1 (staphylococcal nuclease and tudor domain containing 1): Y109
- SNRNP70 (small nuclear ribonucleoprotein U1 subunit 70): Y146
- SPTLC2 (serine palmitoyltransferase long chain base subunit 2): Y557
- STAM2 (signal transducing adaptor molecule 2): Y371
- STXBP1 (syntaxin binding protein 1): Y473
- SUGT1 (SGT1 assembly cochaperone of MIS12 kinetochore complex): Y245; Y251
- TBL1XR1 (TBL1X/Y related 1): Y446
- TIMM44 (translocase of inner mitochondrial membrane 44): Y435
- TJP1 (tight junction protein 1): Y986
- TUBA1C (tubulin alpha 1c): Y262
- TXNRD1 (thioredoxin reductase 1): Y277; Y163
- UFD1 (ubiquitin recognition factor in ER associated degradation 1): Y261
- VIM (vimentin): Y53; Y61
